Organism: Homo sapiens
Source: miEAA, GO Annotations indirect mature

microRNAs (389):
hsa-miR-6741-3p, hsa-miR-153-5p, hsa-miR-2681-5p, hsa-miR-3934-3p, hsa-miR-5195-3p, hsa-miR-15a-5p, hsa-miR-8082, hsa-miR-6076, hsa-miR-18a-3p, hsa-miR-607, hsa-miR-17-5p, hsa-miR-200a-3p, hsa-miR-494-3p, hsa-miR-6832-3p, hsa-miR-552-3p, hsa-miR-4526, hsa-miR-520h, hsa-miR-6737-5p, hsa-miR-5693, hsa-miR-4255, hsa-miR-5691, hsa-miR-6747-3p, hsa-miR-6797-3p, hsa-miR-4689, hsa-miR-6853-5p,
hsa-miR-495-3p, hsa-miR-1244, hsa-miR-519d-3p, hsa-miR-595, hsa-miR-124-3p, hsa-miR-4505, hsa-miR-6836-5p, hsa-miR-6860, hsa-miR-199a-3p, hsa-miR-564, hsa-miR-548t-5p, hsa-miR-885-3p, hsa-miR-186-3p, hsa-miR-504-3p, hsa-miR-193b-5p, hsa-miR-6499-3p, hsa-miR-504-5p, hsa-miR-769-3p, hsa-miR-616-5p, hsa-miR-125b-5p, hsa-miR-6812-5p, hsa-miR-145-5p, hsa-miR-767-5p, hsa-miR-4454, hsa-miR-744-5p,
hsa-miR-20b-5p, hsa-miR-6827-3p, hsa-miR-4722-3p, hsa-miR-373-3p, hsa-miR-16-5p, hsa-miR-19a-3p, hsa-miR-3666, hsa-miR-5688, hsa-miR-205-3p, hsa-miR-520b-3p, hsa-miR-130a-3p, hsa-miR-548ah-5p, hsa-miR-527, hsa-miR-4282, hsa-miR-5088-3p, hsa-miR-4284, hsa-miR-623, hsa-miR-30b-5p, hsa-let-7i-5p, hsa-miR-6872-3p, hsa-miR-3923, hsa-miR-4755-5p, hsa-miR-4276, hsa-miR-513a-3p, hsa-miR-5047,
hsa-miR-3159, hsa-miR-5698, hsa-miR-4735-5p, hsa-miR-4784, hsa-let-7g-5p, hsa-miR-301a-3p, hsa-miR-590-3p, hsa-miR-3180-5p, hsa-miR-3679-3p, hsa-miR-6506-5p, hsa-miR-4710, hsa-miR-148a-3p, hsa-miR-1909-3p, hsa-miR-365a-3p, hsa-miR-6762-5p, hsa-miR-764, hsa-miR-383-3p, hsa-miR-6800-3p, hsa-miR-664b-3p, hsa-miR-519b-3p, hsa-miR-3679-5p, hsa-miR-4701-5p, hsa-miR-199b-3p, hsa-miR-6782-3p, hsa-miR-378a-5p,
hsa-miR-1268b, hsa-miR-5189-5p, hsa-miR-6716-5p, hsa-miR-5192, hsa-miR-6790-3p, hsa-miR-4644, hsa-miR-510-3p, hsa-miR-3613-3p, hsa-let-7b-5p, hsa-let-7f-5p, hsa-miR-577, hsa-miR-5190, hsa-miR-7151-3p, hsa-miR-5197-3p, hsa-miR-6507-3p, hsa-miR-30a-5p, hsa-miR-29a-5p, hsa-miR-1307-3p, hsa-miR-6731-5p, hsa-miR-6819-5p, hsa-miR-106a-5p, hsa-miR-548az-5p, hsa-miR-30e-5p, hsa-miR-6858-5p, hsa-miR-7107-5p,
hsa-miR-6504-3p, hsa-miR-383-5p, hsa-miR-6869-5p, hsa-miR-1233-5p, hsa-miR-302d-5p, hsa-miR-513c-3p, hsa-miR-5683, hsa-miR-3685, hsa-miR-561-3p, hsa-miR-4668-5p, hsa-miR-299-5p, hsa-miR-28-5p, hsa-miR-651-5p, hsa-miR-1304-3p, hsa-miR-24-3p, hsa-miR-371a-5p, hsa-miR-371b-5p, hsa-miR-3652, hsa-miR-7152-5p, hsa-miR-6805-3p, hsa-miR-302a-3p, hsa-miR-93-5p, hsa-miR-3681-5p, hsa-let-7e-5p, hsa-miR-3646,
hsa-miR-1238-5p, hsa-miR-3691-5p, hsa-miR-7854-3p, hsa-miR-8075, hsa-miR-107, hsa-miR-557, hsa-miR-7852-3p, hsa-miR-4258, hsa-miR-4538, hsa-miR-1268a, hsa-miR-19b-3p, hsa-miR-30c-5p, hsa-miR-877-3p, hsa-miR-520d-3p, hsa-miR-526b-3p, hsa-miR-4745-5p, hsa-miR-302d-3p, hsa-miR-143-5p, hsa-miR-7977, hsa-miR-660-3p, hsa-miR-7-5p, hsa-miR-6134, hsa-miR-633, hsa-miR-6829-3p, hsa-miR-302b-5p,
hsa-miR-133a-3p, hsa-miR-4476, hsa-miR-4749-5p, hsa-miR-4763-3p, hsa-miR-4306, hsa-miR-1976, hsa-miR-888-5p, hsa-miR-183-5p, hsa-miR-204-5p, hsa-miR-4775, hsa-miR-519a-3p, hsa-miR-518a-5p, hsa-miR-6727-3p, hsa-miR-185-5p, hsa-miR-556-3p, hsa-miR-320a-3p, hsa-miR-4438, hsa-miR-100-3p, hsa-miR-302c-5p, hsa-miR-6746-5p, hsa-miR-3187-5p, hsa-miR-1200, hsa-miR-4534, hsa-miR-652-3p, hsa-miR-761,
hsa-miR-4667-3p, hsa-miR-155-5p, hsa-miR-3134, hsa-miR-615-3p, hsa-miR-3135b, hsa-miR-4769-5p, hsa-miR-4477a, hsa-miR-192-5p, hsa-miR-4703-3p, hsa-miR-450b-5p, hsa-miR-574-5p, hsa-miR-10b-3p, hsa-miR-328-3p, hsa-miR-206, hsa-miR-5094, hsa-miR-519c-3p, hsa-miR-7-2-3p, hsa-miR-648, hsa-miR-874-5p, hsa-miR-1247-3p, hsa-miR-4706, hsa-miR-1271-5p, hsa-miR-4295, hsa-miR-1234-3p, hsa-miR-337-3p,
hsa-miR-211-5p, hsa-miR-5006-3p, hsa-miR-6132, hsa-miR-1229-3p, hsa-miR-202-5p, hsa-miR-6865-5p, hsa-miR-372-3p, hsa-miR-302c-3p, hsa-miR-3074-5p, hsa-miR-4758-5p, hsa-miR-3149, hsa-miR-4324, hsa-miR-4267, hsa-miR-520c-3p, hsa-miR-6510-5p, hsa-miR-6513-3p, hsa-miR-3150b-3p, hsa-miR-6757-3p, hsa-miR-876-3p, hsa-miR-6516-5p, hsa-miR-1207-5p, hsa-miR-3145-3p, hsa-miR-5589-5p, hsa-miR-140-5p, hsa-miR-98-5p,
hsa-miR-6821-3p, hsa-miR-619-5p, hsa-miR-432-3p, hsa-miR-92a-3p, hsa-miR-340-3p, hsa-miR-142-3p, hsa-miR-106b-5p, hsa-miR-3170, hsa-miR-4430, hsa-miR-4279, hsa-miR-769-5p, hsa-miR-4707-3p, hsa-miR-5590-3p, hsa-miR-103a-3p, hsa-miR-520g-3p, hsa-miR-375-3p, hsa-miR-6845-5p, hsa-miR-373-5p, hsa-miR-122-5p, hsa-miR-612, hsa-miR-545-3p, hsa-miR-132-3p, hsa-miR-544b, hsa-miR-196a-3p, hsa-miR-34a-5p,
hsa-miR-6849-5p, hsa-miR-580-5p, hsa-miR-4453, hsa-miR-302e, hsa-miR-3194-3p, hsa-miR-1-3p, hsa-miR-4446-5p, hsa-miR-4736, hsa-miR-1301-3p, hsa-miR-6722-3p, hsa-miR-218-5p, hsa-miR-335-5p, hsa-miR-4671-3p, hsa-miR-1228-5p, hsa-miR-599, hsa-miR-6758-3p, hsa-miR-6778-3p, hsa-miR-15b-5p, hsa-miR-3619-5p, hsa-miR-4539, hsa-miR-455-3p, hsa-miR-4520-3p, hsa-miR-627-3p, hsa-miR-1261, hsa-miR-4648,
hsa-miR-4797-5p, hsa-miR-3614-5p, hsa-miR-3660, hsa-miR-451b, hsa-miR-3677-5p, hsa-miR-3665, hsa-miR-8057, hsa-miR-520a-3p, hsa-miR-4458, hsa-miR-454-3p, hsa-miR-20a-5p, hsa-miR-7109-3p, hsa-miR-505-3p, hsa-miR-7-1-3p, hsa-miR-324-5p, hsa-miR-96-5p, hsa-miR-221-3p, hsa-miR-6734-3p, hsa-miR-888-3p, hsa-miR-141-3p, hsa-miR-302b-3p, hsa-miR-1470, hsa-miR-365b-3p, hsa-miR-126-5p, hsa-miR-142-5p,
hsa-miR-214-3p, hsa-miR-5089-5p, hsa-miR-4638-5p, hsa-miR-3680-3p, hsa-miR-4307, hsa-miR-3160-3p, hsa-miR-579-3p, hsa-let-7c-5p, hsa-miR-4654, hsa-miR-6516-3p, hsa-miR-6778-5p, hsa-miR-6789-3p, hsa-miR-125a-3p, hsa-miR-30d-5p, hsa-miR-196a-5p, hsa-miR-4758-3p, hsa-miR-4481, hsa-miR-6876-5p, hsa-let-7a-5p, hsa-miR-6791-3p, hsa-miR-548c-3p, hsa-miR-150-5p, hsa-miR-8085, hsa-miR-130b-3p, hsa-miR-6787-3p,
hsa-miR-5572, hsa-miR-122b-5p, hsa-miR-325, hsa-miR-1250-3p, hsa-miR-301b-3p, hsa-miR-6890-3p, hsa-miR-7156-3p, hsa-miR-5581-3p, hsa-miR-507, hsa-miR-6815-5p, hsa-miR-1224-3p, hsa-miR-6855-5p, hsa-miR-26b-5p, hsa-miR-6836-3p, hsa-miR-215-5p, hsa-miR-4500, hsa-miR-1285-3p, hsa-let-7d-5p, hsa-miR-361-3p, hsa-miR-520e-3p, hsa-miR-1185-5p, hsa-miR-4524a-3p, hsa-miR-3606-3p, hsa-miR-372-5p, hsa-miR-548at-5p,
hsa-miR-216a-5p, hsa-miR-27b-3p, hsa-miR-7150, hsa-miR-129-5p, hsa-miR-4731-5p, hsa-miR-4772-5p, hsa-miR-384, hsa-miR-3609, hsa-miR-5787, hsa-miR-6867-5p, hsa-miR-759, hsa-miR-27a-3p, hsa-miR-3934-5p, hsa-miR-329-5p

microRNA set: cadherin binding involved in cell-cell adhesion (GO:0098641)
